GO term: sensory perception of pain
Species: Xenopus laevis
Database: Gene Ontology annotations
Description: The series of events required for an organism to receive a painful stimulus, convert it to a molecular signal, and recognize and characterize the signal. A painful stimulus is any physical or chemical event that has the potential to cause tissue damage (actual or perceived) and activates the nociceptive system.
Identifier: GO:0019233
Parent terms: is a sensory perception
Child terms with annotated genes: detection of mechanical stimulus involved in sensory perception of pain (1)
Aspect: biological process
Evidence codes: IEA electronic annotation

Genes annotated directly: acts upstream of or within, IEA (4):
prdm12.L prdm12.S slc45a4.L slc45a4.S

Further genes annotated to more specific terms (1):
- tmem120a.L (transmembrane protein 120A L homeolog)
